Organism: Caenorhabditis elegans
Source: Gene Ontology annotations
Aspect: biological process
Evidence codes: IBA biological aspect of ancestor

Genes annotated directly (1):
- rfgp-2 (ARF GTPase activating Protein): involved in, IBA

GO term: COPI coating of Golgi vesicle
The addition of COPI proteins and adaptor proteins to Golgi membranes during the formation of transport vesicles, forming a vesicle coat.
Identifier: GO:0048205
Synonyms: COPI coating of Golgi-derived vesicle
Parent terms: is a Golgi transport vesicle coating; part of COPI-coated vesicle budding
